# HCC366

Organism: Homo sapiens
Source: Harmonizome dataset CCLE Cell Line Gene Expression Profiles
Set type: cell line
Association: gene-cell line associations by differential expression of gene across cell lines
Measurement: gene expression by microarray

High expression (221):
EIF2AK2, AFAP1, CCS, SPIN4, HINT3, CARD18, ZC3H12C, LVRN, SMG1, IFIT5, TRIM69, SGMS1, AP3M2, DDX60L, PGBD3, ARHGAP42, ALKBH8, USP43, BBX, GINS4, ARL14, TAC4, ABCG2, FBXO9, FUNDC1,
SMNDC1, PANX3, ATP2C1, PIH1D2, BIRC2, NCOA7, GPR37L1, APLF, KIF20B, OLR1, SH3KBP1, SERPINB2, MAGEE1, KCNC4, IL18, HYLS1, IFIH1, MAGEA4, RIGI, MSANTD2, ZNF347, PANX1, AASDHPPT, APBB2, FAM9C,
ACRV1, IFI6, EIF1AD, TTC14, COQ2, SHOC1, JRKL, IL17F, ACTR3, POLD3, SUN1, CXorf38, ERCC6, XPO6, DYSF, KAT6A, TNF, AHR, CBL, DDIAS, TBC1D23, CUL5, CIP2A, IL6, IMPG2,
TTF2, NAB1, SGO2, DLX2, STXBP3, VDAC3, IFIT1, NCKAP1, DSPP, BIRC3, ERBIN, MITD1, ATP11A, YIPF4, USP31, CKAP2, KPNA4, EEF1AKMT2, KLHL5, SOD2, LINC00470, AKR1D1, CXCL11, CCL20, CCDC93,
ETS1, GARIN4, SPINK6, SIRPG, MED17, SP100, STIL, TEX13A, LOC221122, LOC284379, GDA, FAM170A, NDUFS8, RPS6KA3, LOC100507630, AFAP1L2, TNFAIP3, MORF4L2, SAMD9, SNORA61, HPS5, LOC100507033, SLC35F2, ZNF776, TMEM14A,
MAEA, FAM199X, XAF1, OR10H1, IRAK2, AIRIM, KLRC3, USP9X, CEP295, ATG12, GCNT7, AKAP4, PDLIM5, LRRC8D, HELZ2, RDX, TLCD5, PFN1, BCLAF3, LOC100506289, TRIM37, TMIE, PLS3, SLC25A24, MORC1,
NFE2L3, LOC100505978, YTHDC1, CPA4, SLC16A2, DEFB125, LOC100287896, DCAF4L2, ZNF765, RBM7, NUP54, ZNF350, KCMF1, ARHGAP20, ACER3, LOC100507419, LILRA4, PTPN2, PRB1, SOCS6, MB21D2, ZBED11, RSF1, SPAG8, HERC6,
PLG, SCT, TNIP3, GBP1, DTX3L, FAR1, IFI44, C6orf58, LILRP2, PATE1, NFATC2, TMEM123, UAP1, MALAT1, RS1, PCDHA2, LOC100126784, KHDC1L, RBM26, TRAF3, CREBZF, TMEM87B, CFAP418, ARL13B, PPP6R3,
CCL27, INTS2, FAM238C, GTF2F2, MAP3K20, BCL9L, DNAJB14, GCNA, LRTM2, LOC100506797, FAM133A, GPRIN2, ROS1, ZNF670, TEX36, CYMP, TANK, ENPP7, LRIF1, SLC9A7, KLHL34

Low expression (519):
UBXN8, VRK3, PSKH1, ZNF106, MED9, PCDHGA11, TNFRSF13B, TSPAN31, APBB3, CIC, SFXN1, LY6G5B, SERF2, TMEM87A, GOLGA7, ZSWIM7, CSTF2T, FBH1, TRMT2A, PIK3R2, HDHD5-AS1, TMEM198B, LIPJ, MMP8, TAFA5,
H3C3, INPP5J, RDH13, GLRA3, MPI, FOXC2, CYP4F2, IGFALS, SCOC, WNT1, ITGB7, SLC22A31, SARDH, MUC3A, B2M, PLEKHH3, NUDT5, TOP3A, RCOR2, GGA1, GLP2R, MRPL10, TMEM151A, HMX1, CCDC25,
IYD, PPIL6, TAMALIN, COG4, DUOXA2, ZKSCAN8, VPS25, CARMN, PI16, PRIMPOL, FRMD8P1, BRINP3, DRG2, DPM2, NPFF, DSCR4, BEST2, FBXO8, LPIN3, R3HDM4, TMED6, SSTR2, ZNF358, COX7A2L, NT5M,
FKBP8, VWA8, CLDN15, TTLL12, FBN3, LEPROTL1, NDUFS4, ATAD3B, GRID2, TRIM58, SAP25, CRYAB, TLCD3B, LOC100128239, PHETA1, ZNF830, GPR31, ALKBH4, WDR18, PRPSAP2, SH3BP1, ATP5F1C, NECAB3, SPATS1, CDC123,
GRIK3, SCAND1, CPXCR1, TUBGCP4, SPG11, GUSBP5, SCD, ARR3, CST1, ZBTB47, ATXN7L3, THAP8, ITPA, STPG3, PPFIA3, YIPF2, BLOC1S6, GDI2, CD86, PPP1R12B, TTI2, AGXT, OR11A1, CFP, SULT2A1,
CLEC5A, BICDL2, GUK1, SLC25A46, POLR3D, COX7A1, VPS39, IL34, MIER2, TOP3B, ABHD4, NRAS, STX10, FMOD, RNF32-DT, C10orf62, OCEL1, PBX2, SLC25A39, MCEE, ANKRD35, SYNPR, RHEX, SENP8, DTX1,
HMBOX1, DCTN6, NEU1, MAPKAPK5, PITX3, LOC100506834, KMT5C, CADPS, TMEM259, CCDC39, SREBF1, SLIT3, SPO11, AKAP10, TSHZ2, HAUS4, ZNF76, GJB1, LOC100507277, GANC, BSG, MXRA8, NDUFB7, EDC3, ALKBH5,
SLC6A5, ACAP1, MTIF3, SF3B5, COQ8B, MVK, TEDDM1, TRIM15, DNHD1, TAF6L, ATP5PO, UBE2C, RAI1, ARGLU1-DT, MRPL34, SPAG5-AS1, SGIP1, USP5, RPUSD1, ASH1L, CDC34, ZNF660, LOC100507443, INTS9, LOC100507520,
ARHGAP27P1, SREBF2, STAC3, UPF1, ATP5IF1, MFAP1, KCNN2, TMEM163, RMND5B, KRT4, MOS, SPPL2B, ZNF876P, USP22, MLLT10, HHLA2, C8orf33, METTL21C, ATP6V1B2, NECTIN3-AS1, CDNF, HIGD2A, N4BP2L1, ELK1, SOD3,
GMPR2, EXTL3, FMO3, EPS8L3, RXRB, ACAD10, NR4A1, MMP14, MAMDC4, SGSM3, UFSP2, PERM1, GPR108, ZC3H10, FNDC5, PSD2, C20orf96, NIPAL2, RIDA, PLPBP, SLC38A12, KEL, CLDN14, MGC12916, MIA3,
RAB18, NSUN6, HNRNPCL1, NBAS, USF2, LOC100507634, GBA3, LOC339593, SPMIP2, PDPR, TRPC6, PROK1, LOC100505853, GPAA1, STARD3, SPHK2, AFG2B, RASIP1, PAIP2, NUDT18, KLF16, E2F4, ZNF597, CSH2, TMEM208,
POLR2E, PNLIP, COPA, FDFT1, NCDN, TNS1, EPM2AIP1, YIPF3, PAX7, LSM4, CSN2, COPS3, NACC1, GPR173, AGGF1, YWHAH-AS1, COA8, RPS23, UQCR10, ZFTRAF1, BBLN, AKAP8L, ACO2, PEMT, SLC38A9,
ACSL6, GSC, ZNF503-AS2, RNF41, STK11, CIAPIN1, PRAF2, ST6GALNAC6, KCNQ2, BOD1L2, GGT7, RASAL3, TMEM11, CHFR, MED16, NIPSNAP1, KLHL17, TOMM34, COG3, HSD11B1L, PPP2R1A, SLC38A4, EDN3, ADM2, SERPINB13,
KRT222, TPTE, C2, INKA1, SRPK3, KAZALD1, CYP7A1, STX6, BLOC1S4, LGI4, ABITRAM, LARGE1, AUH, CHN2, FKBP6, SIRT2, PEX26, HES7, CD1A, SMDT1, PITRM1, BTK, TFEC, RTEL1, WDR83,
R3HCC1, TMCO6, SLC10A2, ACAP3, SMCR8, AGTR2, CHCHD2, LGI2, PPIL2, ZNF343, SFSWAP, COX4I1, ADCYAP1, SLC45A3, GLUD2, CYP11B2, TMEM18, PCDH8, LRRC31, ING4, TFEB, MAPK14, MLST8, DLST, LTK,
TRIM35, CCNB1IP1, TAS2R1, TRAV34, DCTN2, LOC153684, SLC25A3, KRTCAP3, MRPS34, LONP1, CALCRL, KASH5, NDUFA13, H1-9P, SMARCD2, RPL3, RNF126, RPTN, IPO13, CACNA1C, CAPN6, ODF4, MAPK6, ZMAT5, ERP29,
HADHA, CAPS, CATSPERD, RHOT2, TTC23, BSN-DT, RGS6, PLD3, TXN2, NHEG1, CELF3, HLA-DQA1, KRTAP4-7, RHCE, ECHDC1, CTDSP1, NRL, PIK3IP1, PYCR2, CIDEA, SYCE2, MYO7B, PCYT1A, HDAC5, ABI3BP,
MAPKAP1, EIF4EBP2, GALR3, SMARCA4, SARAF, IL17C, DNM2, PGD, CNPY3, TRAPPC11, TMEM132B, GPR6, RPP25L, GSR, MTREX, GGN, RPRM, HDAC3, RACK1, PHYKPL, ARRDC1-AS1, CNTLN, GCG, SPOP, NES,
MIR1-1HG, STK16, FAM219B, RIPOR2, ATP5F1B, TAF7, REEP4, HDDC3, NEDD8, MLXIPL, AAA1, APCDD1L, ACTR3B, CLPP, N4BP2L2-IT2, GSTZ1, SPATA31H1, KIF13B, SLC13A1, MEGF9, ATOH8, NAA16, TMEM169, COQ9, HSF4,
ERICH1, IL21R, TMEM94, BEST1, CLEC4M, TUBGCP5, CNDP1, ZFAT, RPS14, PLA2G2F, APLN, CELF4, MSL1, GC, CCR1, ELP3, SLC49A3, DEFB129, POM121L12, LEAP2, RNF148, PHKA2, IDH3B, SEMA4A, MKS1,
ABHD12, SLC47A1, FLJ39080, PPIEL, ARMC7, BARX1, SPATA46, CHD4, FZD10, NT5DC2, RADIL, PNPO, ZDHHC8, XPO7, MRRF, SSC4D, HACL2, WFDC10B, KHDC1
